Organism: Saccharomyces cerevisiae
Source: YeastEnrichr library GO Molecular Function 2018
Set type: genes annotated to a Gene Ontology molecular function

Genes (46):
BRR2 CHL1 DBP10 DBP2 DBP3 DBP6 DBP7 DBP8 DBP9 DED1 DHH1 DNA2 DRS1 ECM32 EST3 FAL1 HAS1 HCA4 MAK5 MCM4 MCM6 MCM7 MRH4 MSS116 MTR4
NAM7 PRP22 PRP28 PRP43 RAD3 RAD50 ROK1 RRM3 RRP3 RVB1 RVB2 SEC63 SGS1 SKI2 SPB4 SPP382 SSL2 SUB2 SUV3 TIF1 TIF2

Gene set: ATP-dependent helicase activity (GO:0008026)
